clathrin vesicle coat
Mus musculus, Gene Ontology annotations

A clathrin coat found on a vesicle.

Identifier: GO:0030125
Parent terms: is a clathrin coat; is a vesicle coat; part of clathrin-coated vesicle membrane
Child terms with annotated genes: clathrin coat of endocytic vesicle (14); clathrin coat of trans-Golgi network vesicle (17)
Aspect: cellular component
Evidence codes: IBA biological aspect of ancestor; IDA direct assay; IEA electronic annotation

Genes annotated directly (2):
- Necap1 (NECAP endocytosis associated 1): part of, IDA PMID:14555962; IBA; IEA
- Necap2 (NECAP endocytosis associated 2): part of, IDA PMID:14555962; IBA; IEA

Genes annotated directly: part of, IBA (7):
- Enthd1 (ENTH domain containing 1)
- Epn2 (epsin 2)
- Cltb (clathrin light chain B)
- Clta (clathrin light chain A)
- Clint1 (clathrin interactor 1)
- Epn3 (epsin 3)
- Epn1 (epsin 1)

Further genes annotated to more specific terms (26):
- Synrg (synergin, gamma)
- Ap2m1 (adaptor-related protein complex 2, mu 1 subunit)
- Ap1b1 (adaptor protein complex AP-1, beta 1 subunit)
- Ap1m2 (adaptor protein complex AP-1, mu 2 subunit)
- Ap1s2 (adaptor-related protein complex 1, sigma 2 subunit)
- Slc18a3 (solute carrier family 18 (vesicular monoamine), member 3)
- Btbd8 (BTB domain containing 8)
- Eps15 (EGFR pathway substrate 15)
- Ap1g2 (adaptor protein complex AP-1, gamma 2 subunit)
- Ap1s1 (adaptor protein complex AP-1, sigma 1)
- Ap1s3 (adaptor-related protein complex AP-1, sigma 3)
- Oca2 (oculocutaneous albinism II)
- Tbc1d5 (TBC1 domain family, member 5)
- Ap1g1 (adaptor protein complex AP-1, gamma 1 subunit)
- Cltc (clathrin heavy chain)
- Ston2 (stonin 2)
- Ston1 (stonin 1)
- Snap91 (synaptosomal-associated protein 91)
- Ap2a2 (adaptor-related protein complex 2, alpha 2 subunit)
- Ap2s1 (adaptor-related protein complex 2, sigma 1 subunit)
- Ap2a1 (adaptor-related protein complex 2, alpha 1 subunit)
- Ap1m1 (adaptor-related protein complex AP-1, mu subunit 1)
- Aftph (aftiphilin)
- Clba1 (clathrin binding box of aftiphilin containing 1)
- Sgip1 (SH3-domain GRB2-like (endophilin) interacting protein 1)
- Ap2b1 (adaptor-related protein complex 2, beta 1 subunit)
